Conus consors: curated Gene Ontology annotations
Source: UniProt-GOA
Evidence codes: EXP inferred from experiment; IDA direct assay; ISS sequence or structural similarity

hyalurononglucosaminidase activity (molecular function, GO:0004415)
- I0CME7 (Hyaluronidase conohyal-Cn1): enables, IDA PMID:22412800

extracellular region (cellular component, GO:0005576)
- P0CC13 (Delta-conotoxin-like CnVIB): located in, EXP PMID:19457347
- P0DKQ1 (Conotoxin CnIIIF): located in, EXP PMID:22705119
- P0DKP9 (Conotoxin CnIIID): located in, EXP PMID:22705119
- P0CC15 (Delta-conotoxin-like CnVID): located in, EXP PMID:19457347
- P0DKQ3 (Omega-conotoxin-like CnVIIE): located in, EXP PMID:22705119
- P0DKQ2 (Conotoxin CnIIIG): located in, EXP PMID:22705119
- P0DKQ0 (Conotoxin CnIIIE): located in, EXP PMID:22705119
- P58916 (Omega-conotoxin-like CnVIIH): located in, EXP PMID:11724570
- I0CME7: located in, IDA PMID:22412800
- P0DKQ5 (Omega-conotoxin-like CnVIIG): located in, EXP PMID:22705119
- P0DKQ7 (Linear conopeptide): located in, EXP PMID:22705119
- P0DKQ8 (Conoporin-Cn1): located in, ISS
- P0DKP7 (Alpha-conotoxin CnIJ): located in, EXP PMID:22705119
- P0DKQ6 (Omega-conotoxin-like CnVIIJ): located in, EXP PMID:22705119
- P56973 (Alpha-conotoxin CnIA): located in, EXP PMID:28238803; located in, EXP PMID:10320362; located in, EXP PMID:22705119
- P0CC14 (Delta-conotoxin-like CnVIC): located in, EXP PMID:19457347
- P0DKP6 (Alpha-conotoxin CnIL): located in, EXP PMID:22705119
- P0DKQ4 (Omega-conotoxin-like CnVIIF): located in, EXP PMID:22705119
- P58928 (Conotoxin CcTx): located in, EXP PMID:10510177

nematocyst (cellular component, GO:0042151)
- P0DKQ8: located in, ISS

venom-mediated disruption of extracellular matrix in another organism (biological process, GO:0044523)
- I0CME7: involved in, IDA PMID:22412800
